# base-excision repair, AP site formation

Organism: Mus musculus
Source: Gene Ontology annotations
Aspect: biological process
Evidence codes: IBA biological aspect of ancestor; IEA electronic annotation; ISO sequence orthology

The formation of an AP site, a deoxyribose sugar with a missing base, by DNA glycosylase which recognizes an altered base in DNA and catalyzes its hydrolytic removal. This sugar phosphate is the substrate recognized by the AP endonuclease, which cuts the DNA phosphodiester backbone at the 5' side of the altered site to leave a gap which is subsequently repaired.

Genes annotated directly (4):
- Ercc5 (excision repair cross-complementing rodent repair deficiency, complementation group 5): involved in, ISO
- Nthl1 (nth (endonuclease III)-like 1 (E.coli)): involved in, IEA; IBA; ISO
- Ogg1 (8-oxoguanine DNA-glycosylase 1): involved in, IBA
- Tdg (thymine DNA glycosylase): involved in, IEA; IBA

Further genes annotated to more specific terms (5):
Cul4a, Dcaf1, Ddb1, Rbx1, Ung

Identifier: GO:0006285
Parent terms: is a DNA metabolic process; part of base-excision repair
Child terms with annotated genes: base-excision repair, AP site formation via deaminated base removal (5)
